thin lung-associated mesenchyme
Mus musculus, Mouse Genome Informatics, Mammalian Phenotype annotations of single-gene genotypes

decreased thickness of the mesenchymal cell layer in the developing lung

Identifier: MP:0011144
Synonyms: reduced lung mesenchyme; thin pulmonary mesenchyme; thinned lung mesenchyme
Parent terms: is a abnormal lung development

Genes whose perturbation gives this phenotype (2):
- Wnt7b (WNT family member 7B): Wnt7b<tm1Eem>/Wnt7b<tm1Eem> PMID:12361974
- Hif3a (hypoxia inducible factor 3, alpha subunit): Hif3a<tm1Mym>/Hif3a<tm1Mym> PMID:18070924
